Organism: Homo sapiens
Source: Enrichr library DisGeNET
Set type: genes associated with a disease
Resource: https://www.disgenet.org

Genes (63):
PRL, NF1, HNRNPA3P1, MIR885, MT2P1, AR, KCNH2, SLC6A2, PTEN, S100A12, MOS, PNMT, SDHC, CALCA, AKT1, TP53, ZNF22, MIR1225, SDHD, GFRA1, POMC, PSPN, VGF, NTRK1, ITGB1,
CHGA, OSMR, SIN3A, SCN5A, RYK, CFTR, MAZ, GDNF, HNRNPA3, GFRA4, IL31RA, MT1A, CRYGD, SLC18A2, EPO, SLC18A1, NR3C1, VEGFA, GC, RET, VHL, HP, NPY, MAPK1, EIF4G1,
RBP3, MEN1, SESN2, EPHB2, TGM2, GCG, TSC1, TH, FRS2, SDHB, MT2A, NRP1, HLA-H

Set: Multiple Endocrine Neoplasia Type 2a
